kinesin complex (GO:0005871)
Drosophila melanogaster, FlyEnrichr library GO Cellular Component 2018

Set type: genes annotated to a Gene Ontology cellular component

Genes (33):
- neb (nebbish)
- Kif3C (Kinesin family member 3C)
- nudE (nudE)
- Klp54D (Kinesin-like protein at 54D)
- ncd (non-claret disjunctional)
- Klp98A (Kinesin-like protein at 98A)
- Klp59D (Kinesin-like protein at 59D)
- Kif19A (Kinesin family member 19A)
- Klp59C (Kinesin-like protein at 59C)
- Oseg2 (Outer segment 2)
- cana (CENP-ana)
- Klp64D (Kinesin-like protein at 64D)
- nod (no distributive disjunction)
- Klp68D (Kinesin-like protein at 68D)
- Klp10A (Kinesin-like protein at 10A)
- Klp67A (Kinesin-like protein at 67A)
- Klp61F (Kinesin-like protein at 61F)
- Khc-73 (Kinesin heavy chain 73)
- Khc (Kinesin heavy chain)
- cmet (CENP-meta)
- CG32318 (uncharacterized protein)
- CG14535 (uncharacterized protein)
- cos (costa)
- pav (pavarotti)
- CG10845 (uncharacterized protein)
- sub (subito)
- unc-104 (uncoordinated-104)
- Klp31E (Kinesin-like protein at 31E)
- Klc (Kinesin light chain)
- Kap3 (Kinesin associated protein 3)
- Klp3A (Kinesin-like protein at 3A)
- Pat1 (Protein interacting with APP tail-1)
- IFT52 (Intraflagellar transport 52)
